# ETS2 (ETS proto-oncogene 2, transcription factor)

Organism: Homo sapiens
Source: ChEA3 tissue library, muscle
Content: genes co-expressed with the factor in samples of this tissue

Co-expressed genes (300):
PFKFB3, SMG1, LONRF3, RP11-2H8.4, APOLD1, ADAMTS9, SMG1P3, IL6R, FOSL2, DENND4A, MPZL2, FCF1P5, CTD-3088G3.8, ARHGAP26, PRKCE, RP11-420A21.1, KDM7A, GPR141, NPIPB4, C5AR1, PLEKHG1, LRRTM2, ETF1P2, HDC, MARK2P8,
CRISPLD2, STAT3, SLED1, SMG1P1, LRRK2, SDCBPP1, PHYKPL, SLC22A5, LCP2, MXD1, KLF6, EIF4EP1, CFLAR, DENND3, ALOX5, RP1-168P16.3, NPIPB5, BRD7P4, CHMP1B, AC016549.1, GPCPD1, IFNK, TNFRSF1B, AMPD3, C9orf72,
SMG1P4, SUMO2P8, RP11-470B22.1, SIK3, CHD1, CYREN, RP11-288H12.3, RP11-571F15.2, PDE4B, LILRB3, GPR132, ADAMTS4, SLC7A6, TATDN1P1, ZNF331, NLRP3, PIK3R5, NAMPT, SORL1, SIK2, CEACAM3, TMCC3, AK3P5, VAV1, RP11-44D5.1,
HDAC4, CYTH4, RBMS1P1, SLC11A1, AC005477.1, ITGAX, UCN, LRG1, CHD2, RP5-916O11.3, RP11-274J7.3, CD53, ZNF750, PLEK, AMZ2P2, TNFSF8, HCLS1, NCKAP1L, AKAP13, IRAK3, RP11-117N2.2, SLCO4A1, ATP6V0A1, FOXO1, CLEC4D,
MTCO2P5, TMEM140, VMP1, PDE4D, RP11-188C12.2, CYTIP, MPV17L, ZNF442, SAMSN1, CLEC5A, CR1, OSBPL6, CCNG1P1, AL596220.1, ZNF460, CTD-2036J7.1, HCK, PTPRC, SLAMF1, RP11-3K24.3, ADAM8, FCAR, MAP3K8, MCL1, RPL18AP2,
MCTP2, PROK2, RPS20P31, EIF4E2P1, AC008984.7, MYO1G, FGR, ADGRG3, TRIB1, RP11-129G17.2, MAST4, LIPN, SOCS3, RP11-631M6.3, RP11-925D8.3, MTND5P32, FDPSP3, GPR84, SLA, MTND4P22, DGKD, AC092881.1, RLIMP1, FAM157A, PIM1,
ARAP2, MTCYBP23, RP11-16E23.4, USP36, MTND5P24, MTCO3P5, RP11-182I10.2, RP11-354B3.1, AQP9, RAD17P2, RP1-261D10.1, RP11-274B21.1, RP11-212F11.1, NR4A3, FNIP2, AC124914.3, STEAP4, DIP2C-AS1, ANGPT2, RP11-17G11.1, MTND4LP12, SUSD6, FPR2, CSF3R, DNAH1,
RREB1, MTND3P12, RP1-179N16.3, MTCO3P23, JAK3, ADGRE1, NR4A2, DPEP2, DUSP1, RPS20P22, SIGLEC5, PIK3AP1, RP11-351O1.4, RP11-486B10.4, IRF1, IL18RAP, PCNT, RALGAPA2, KAT6A, RP11-712L6.8, ATXN7, NABP1, RPL21P123, GTSF1, RPS16P5,
FAM181A, CPEB4, RP11-392A14.9, PNRC1, APOBEC3A, KMT2E, AC079753.4, CD55, RP11-114M5.1, UBR4, ZZEF1, CD300E, RESF1, PPM1L, MCTP1, TLR2, AC017028.1, NFIL3, SPATA20P1, PTPRE, SBNO2, PITPNC1, INO80D, WDR91, PCNX1,
RFFL, MED28, MDM4, RP11-668G10.2, GTPBP1, INPP5D, PHLDB2, RP11-473O4.1, ITGAM, HK3, NEBL, RAPGEF5, RP11-19G24.1, LILRB2, ESR2, MGAM, ARIH1, PLSCR2, SLC25A37, SIRPB2, PELI1, SYNE2, SMG1P5, IL33R, AC012066.1,
NR4A1, RORA, ABC7-481722F1.1, HIVEP2, MECP2, PTTG1P1, RP11-391L3.5, ADPRHL1, IL1RN, LPP, PEBP1P3, C5orf58, AGO2, APOBR, ARID5A, SLC19A2, AFF1, NBEAL2, RP11-792A8.3, PSME4, MTND6P11, RPS20P15, OSM, CLMN, SLC7A5P2,
RP11-3K24.2, SLC10A6, SPMIP2, ACSL1, TNFSF14, NOS3, PDK4, CTC-312O10.2, UNGP3, RUBCNL, RNF149, PPP1R15B, RPS15AP16, CD93, SPEN, USP31, AC006978.6, NUP98, CCDC17, F5, NFKB1, NFAT5, SLC43A2, AC084290.2, SELL
